GO term: equatorial cell cortex
Species: Canis lupus familiaris
Database: Gene Ontology annotations
Description: The region of the cell cortex in a mitotically dividing cell that flanks the central spindle and corresponds to the site of actomyosin ring formation that results in cleavage furrow formation and ingression.
Identifier: GO:1990753
Parent terms: is a cell cortex region; part of cell division site
Aspect: cellular component
Evidence codes: IEA electronic annotation

Genes annotated directly (1):
- ARHGAP19 (Rho GTPase activating protein 19): located in, IEA
